Organism: Gallus gallus
Source: miEAA, miRBase Seed family mature

microRNAs (1):
gga-miR-1576

microRNA set: UCGGGCG
